Organism: Xenopus laevis
Source: Gene Ontology annotations
Aspect: molecular function
Evidence codes: IEA electronic annotation; ISS sequence or structural similarity

Genes annotated directly (1):
- elp3.L (elongator acetyltransferase complex subunit 3 L homeolog): enables, IEA; ISS

GO term: tRNA uridine(34) acetyltransferase activity
Catalysis of the reaction: acetyl-CoA + H2O + S-adenosyl-L-methionine + uridine(34) in tRNA = 5'-deoxyadenosine + carboxymethyluridine(34) in tRNA + CoA + 2 H+ + L-methionine.
Identifier: GO:0106261
Parent terms: is a acetyltransferase activity; is a catalytic activity, acting on a tRNA
